CYB5D2 (Homo sapiens): relations recorded in curated interaction databases

CYB5D2 interacts with ABLIM1 (IntAct/BioGRID) [PMID 28514442, 33961781]; ADAM21 (BioGRID) [PMID 33961781]; AGTRAP (IntAct/BioGRID) [PMID 28514442, 33961781]; APOM (BioGRID) [PMID 33961781]; ARSK (BioGRID) [PMID 33961781]; ASIC4 (BioGRID) [PMID 33961781]; ATP2C1 (BioGRID) [PMID 33961781]; BTNL2 (BioGRID) [PMID 33961781]; CBX6 (IntAct) [PMID 28514442]; DPY19L4 (BioGRID) [PMID 33961781]; GRIPAP1 (IntAct/BioGRID) [PMID 28514442, 33961781]; HCK (IntAct/BioGRID) [PMID 32296183]; HFE (BioGRID) [PMID 33961781]; HLA-B (BioGRID) [PMID 33961781]; HLA-DRB1 (BioGRID) [PMID 33961781]; HLA-G (BioGRID) [PMID 33961781]; KLHL42 (IntAct/BioGRID) [PMID 28514442, 33961781]; KLRD1 (BioGRID) [PMID 33961781]; LDLRAD1 (BioGRID) [PMID 33961781]; NAXD (IntAct/BioGRID) [PMID 28514442, 33961781]; NPTX1 (IntAct/BioGRID) [PMID 28514442]; NPTX2 (IntAct/BioGRID) [PMID 28514442, 33961781]; NPTXR (BioGRID) [PMID 28514442, 33961781]; PBXIP1 (BioGRID) [PMID 33961781]; PLD3 (BioGRID) [PMID 35007762].
CYB5D2 interacts with PLD6 (BioGRID) [PMID 35007762]; POLDIP3 (IntAct/BioGRID) [PMID 28514442]; POMK (IntAct/BioGRID) [PMID 26186194, 28514442, 32707033, 33961781]; PTPRN (IntAct/BioGRID) [PMID 28514442, 33961781]; PTX3 (IntAct/BioGRID) [PMID 28514442, 33961781]; RTN4R (BioGRID) [PMID 33961781]; SLC30A5 (IntAct/BioGRID) [PMID 28514442, 33961781]; SMARCB1 (IntAct/BioGRID) [PMID 27229929]; SUN1 (BioGRID) [PMID 33961781]; TMEM11 (IntAct/BioGRID) [PMID 32296183]; TNFSF8 (IntAct/BioGRID) [PMID 28514442, 33961781].